positive regulation of monocyte chemotactic protein-1 production (GO:0071639)
Mus musculus, miEAA, GO Annotations indirect mature

microRNAs (22):
mmu-miR-1199-5p, mmu-miR-122-5p, mmu-miR-142a-3p, mmu-miR-212-3p, mmu-miR-216a-5p, mmu-miR-216b-5p, mmu-miR-290a-5p, mmu-miR-292a-5p, mmu-miR-297b-3p, mmu-miR-329-3p, mmu-miR-362-3p, mmu-miR-466a-3p, mmu-miR-466d-3p, mmu-miR-466e-3p, mmu-miR-466f-3p, mmu-miR-466g, mmu-miR-466i-3p, mmu-miR-466m-3p, mmu-miR-466o-3p, mmu-miR-467f, mmu-miR-467g, mmu-miR-669f-3p
